quercetin
Rattus norvegicus, DrugCentral

Targets (9):
- Adora1 (adenosine A1 receptor): pKi 5.61; gpcr
- Adora2a (adenosine A2a receptor): pKi 5.16; gpcr
- Akr1a1 (aldo-keto reductase family 1 member A1): pIC50 5.63; enzyme
- Akr1b1 (aldo-keto reductase family 1 member B1): pIC50 6; enzyme
- Alox5 (arachidonate 5-lipoxygenase): pIC50 6.7; enzyme
- Cdk5 (cyclin-dependent kinase 5): pEC50 4.2; kinase
- Nt5e (5' nucleotidase, ecto): pKi 7.34; enzyme
- Pde2a (phosphodiesterase 2A): pIC50 4.09; enzyme
- Slc2a4 (solute carrier family 2 member 4): pKi 4.8; transporter
